Relations of Homo sapiens EMX2 in MSigDB transcription factor motif sets, through Pathway Commons

EMX2 has its expression controlled by FOXF2; FOXJ1; FOXO4; FOXQ1; GATA1; GCM1; GTF2A1; GTF2A2; GTF3A; HNF1A; HNF4A; HOXA5; IRF1; MAZ; MECOM; MIF; PAX2 [PMID 9165114, 9453363, 21731775, 22510988]; PAX4; PBX1; PITX2; POU2F1; POU6F1; RREB1; SP3; SPI1.
EMX2 has its expression controlled by SREBF1; SRY; TEF; TLX2; VSX1; ZEB1.